Organism: Danio rerio
Source: FishEnrichr library GO Biological Process GeneRIF Predicted zscore
Set type: genes predicted for the term from their co-expression with genes already linked to it

Genes (69):
abrab, bbc3, bbs1, calb2b, camk1da, cdc14aa, cep290, chrna6, crb1, crb2a, csrp1a, cybb, ebf3a, elovl4b, fezf2, foxo4, fscn2b, gatd3l, gja10b, gjd2b, gnb1a, gnb5b, gsk3ba, guca1ab.1, hs3st3l,
il4, il6st, inab, inhbb, irf3, kdm6bb, ldb2a, lmx1bb, lrp2a, macf1a, map1b, marchf8, nme2a, nqo1, nrl, opn1lw1, opn1lw2, opn4.1, pax6a, pax6b, pdcd4b, pde6c, pdha1b, prnpa, ptmaa,
rbp3, reep6, rho, rhol, robo4, sema6d, six3b, six7, slc6a9, smad3a, sqstm1, syk, thrb, unc119a1, vamp2, vax2, vsx1, vsx2, zbtb33

Gene set: lymphocyte differentiation (GO:0030098)
